Organism: Homo sapiens
Source: Harmonizome dataset DisGeNET Gene-Disease Associations
Set type: disease
Association: gene-disease associations curated from genetic association studies
Measurement: genetic association by data aggregation from genome-wide association and other genetic association studies

Genes (13):
- TNKS2 (tankyrase 2)
- SPINK1 (serine peptidase inhibitor Kazal type 1)
- MSX1 (msh homeobox 1)
- HYLS1 (HYLS1 centriolar and ciliogenesis associated)
- TBX2 (T-box transcription factor 2)
- CSRP3 (cysteine and glycine rich protein 3)
- COTL1 (coactosin like F-actin binding protein 1)
- TNKS (tankyrase)
- SUMO1 (small ubiquitin like modifier 1)
- KIF7 (kinesin family member 7)
- TAPT1 (transmembrane anterior posterior transformation 1)
- SMAD4 (SMAD family member 4)
- CALML3 (calmodulin like 3)

Set: Unilateral Cleft Lip
A non-midline cleft of the upper lip on one side only. (Human Phenotype Ontology, HP_0100333)
Link: https://www.disgenet.org/browser/0/1/0/C0392006
